Cell type: KIR + RA + T cell, Respiratory tract
Species: Homo sapiens
Database: CellMarker 2.0
Papers: Regulatory KIR + RA + T cells accumulate with age and are highly activated during viral respiratory disease. Aging cell 2021 (PMID 34043881)
Tissue: Respiratory tract
Condition: normal

Marker genes (3):
- CD8A (CD8 subunit alpha): reported as CD8; experiment (PMID 34043881)
- CD45RA: experiment (PMID 34043881)
- GEM (GTP binding protein overexpressed in skeletal muscle): reported as KIR; experiment (PMID 34043881)
